phosphatidylinositol N-acetylglucosaminyltransferase activity
Candidozyma auris, Gene Ontology annotations

Catalysis of the reaction: UDP-N-acetyl-D-glucosamine + phosphatidylinositol = UDP + N-acetyl-D-glucosaminylphosphatidylinositol.

Identifier: GO:0017176
Parent terms: is a acetylglucosaminyltransferase activity
Aspect: molecular function
Evidence codes: IEA electronic annotation

Genes annotated directly (3):
- CJI97_000750: enables, IEA
- CJI97_005404: enables, IEA
- CJI97_002109: enables, IEA
